# ZFHX3 (zinc finger homeobox 3)

Organism: Homo sapiens
Source: TFLink, small-scale evidence

Targets (4):
- MYB (MYB proto-oncogene, transcription factor): inferred by curator [TRRUST]; PMID 15750593, 29087512
- AFP (alpha fetoprotein): inferred by curator [TRRUST]; PMID 14654895, 15750593, 29087512
- CDKN1A (cyclin dependent kinase inhibitor 1A): inferred by curator [TRRUST]; PMID 15750593, 14978340, 29087512, 20599712
- MUC5AC (mucin 5AC, oligomeric mucus/gel-forming): chromatin immunoprecipitation assay, inferred by curator [HTRI, TRRUST]; PMID 29087512, 22900683, 17330845
